P-TEFb complex binding (GO:0106140)
Mus musculus, miEAA, GO Annotations indirect mature

microRNAs (16):
- mmu-miR-466m-3p
- mmu-miR-874-3p
- mmu-miR-5101
- mmu-miR-344d-3p
- mmu-miR-129-5p
- mmu-miR-466o-3p
- mmu-miR-3093-5p
- mmu-miR-410-3p
- mmu-miR-369-3p
- mmu-miR-590-3p
- mmu-miR-15a-5p
- mmu-miR-3102-3p
- mmu-miR-374b-5p
- mmu-miR-344e-3p
- mmu-miR-377-3p
- mmu-miR-466f-3p
